# pain agnosia

Organism: Homo sapiens
Source: Harmonizome dataset DISEASES Text-mining Gene-Disease Association Evidence Scores
Set type: disease
Association: gene-disease associations from automated text-mining of biomedical literature
Measurement: association by text-mining

An agnosia that is a loss of the ability to perceive and process pain. (Human Disease Ontology, DOID_0060145)

Genes (416):
OPRM1, PNOC, PDYN, POMC, OPRL1, TAC1, PSENEN, NPFF, TRPV1, CNR1, FAAH, AP1M2, CCK, AP2M1, SLC67A1, NOL3, NTS, FOS, OPRK1, CCKBR, NPS, PTGS2, MME, PENK, SP6,
TRPM8, CYP2D6, TACR1, HTR3A, CYP2D7, ZC3H12D, HTR1A, CALCA, CHRNA4, NPVF, MGP, CCKAR, CRH, KNG1, NPFFR1, F9, CHRM3, TRPA1, ARRB2, MGLL, NPFFR2, JAG2, GABBR1, SST, HAND1,
P2RX3, LRP5, MLX, NGF, NDUFB8, RGS20, KCNJ9, SCN10A, UGT2B7, GSTM1, NPBWR1, ADRA2C, GRIN2B, AMY2A, MLH1, ADCY2, NTSR2, ADRA2A, HCRTR1, LBR, A4GALT, BCHE, COMT, PTGS1, MCOLN1,
ABCB1, CNR2, TRPV3, MRPL49, ACHE, RGS7BP, CHRM4, DBH, IL6, CYP3A4, ANPEP, SLC1A2, SSPOP, NPY, AVP, IL1B, DLL1, TPH1, GRM5, OXT, INS, HAND2, SLC16A8, RGS17, ARRB1,
KCNJ6, SH3BP5, PTH2, PRLHR, ALB, CORT, CNOT2, TRH, HCRT, NOVA2, GAL, F2, DLD, RDH11, PTN, PRB3, CRP, NPR1, GUCY2C, GALR3, ADORA1, CACNA1H, MRGPRX1, PTH2R, EIF4G2,
GRM1, TYRL, TAC4, INPP5J, TES, IRX2-DT, PSTPIP1, NDUFS7, RASD2, BOC, BDNF, ZDHHC3, DAO, GRM2, RHOA, ARG2, ADRA2B, CACNA1B, LAP3, MUC5B, CALM3, CALM2, F3, MGAM, OPRD1,
CALM1, TRPC7, RGMB, PRL, RPIA, SCN9A, HINT1, IRF6, CPN1, KLK3, GNB5, LY96, TCEA1, SLU7, MLST8, UMPS, PIGM, SLC6A2, EDNRA, FGF7, CREB1, QRFPR, TLR4, PRRC2A, SLC22A20P,
NPB, PSG3, TRPV2, TNF, TRPV4, ALYREF, NPW, HTR2C, ERAS, ITGA2, FAM120A, KAT8, PPP1R14C, KCNJ3, CLDN11, P2RX4, TBX3, KMT2A, KCNJ12, ZCCHC7, CAMK2G, PRLH, DRD2, NDUFS4, PLOD1,
CBY1, GCG, PDCD7, CGA, KCNQ2, RGS12, LUM, PSD2, A1BG, TFIP11, PER2, PER1, SLC35A2, SCN3A, POLR1C, MC1R, NAALADL1, CD38, MARCHF7, VASP, BET1, PPIG, ABAT, PHF3, RGS6,
GRIN2A, CNTNAP4, THTPA, CD59, AIF1, FSCN1, KCNA1, CD6, FRS2, CD2, GRP, EDNRB, TH, LYVE1, CHAT, C1QTNF5, RPAIN, ARL6IP4, TRAPPC9, SCN8A, ACRV1, SLC6A9, NMUR1, GRM7, MAX,
CNTN3, XYLT1, SLC6A1, RHOC, VASN, CYS1, CNRIP1, SP9, REN, PTK7, SNRPD1, RGS9, ASPSCR1, DRD1, ASIC1, F2RL3, PSG2, HRH2, PODN, AGPS, PPARA, RGS7, GDNF, SNX27, TRPC3,
GALR2, RNASEH2B, MYL4, PPP4C, TNNT2, GALR1, P2RX7, PSMC6, DGKG, HP, SERPINC1, GPR18, HCN4, GCH1, IL10, HCN2, HPR, FBXW2, TAP1, GFAP, PSMB4, F8, GPM6A, SIK1, NOCT,
NT5M, PIGT, PDS5B, UGT1A8, GJA1, LTF, OXTR, CX3CL1, CLIC6, NOTCH1, NAP1L2, ACE, NCBP3, NCF4, PDE5A, ATF3, SLC6A4, GRIK1, GPR3, RGS3, WLS, DCXR, SGSM3, DECR1, GOT1,
CSAD, PDE2A, RGS11, MYRF, SELENOI, SOX18, HLA-DMA, HFM1, PIK3C2A, NKTR, HSPA9, DBI, EPGN, TNS3, PLIN1, EIF2AK3, LORICRIN, MPIG6B, FOSB, ADK, TTR, CAMP, PPCS, ALPG, PIK3CG,
ADORA2A, ALPP, SLC27A5, ALPL, CHRNA2, POLL, MCM8, NTF3, GOT2, NTSR1, NTF4, WDFY2, TACR3, IGLV1-47, PLA2G2A, SLC50A1, FBXO17, GLDN, DBP, PNMT, HVCN1, FOLH1, PGRMC2, GBX2, RGS19,
LHB, CHRFAM7A, FAT2, ATAD3A, MMD, CX3CR1, CHRDL2, SERPINB6, ZDHHC17, DGKE, PAICS, MN1, GRK3, EDN1, CYP2J2, KRT86, EXOSC8, PTS, GPR35, GABRA4, ANK1, AMPD2, SCN4A, RGS4, ARAP2,
CRCP, CHURC1, PRKCI, SASH1, RDX, GPR176, MARVELD2, USP5, THEM4, PPARGC1B, LAX1, IVL, GPBAR1, TSPO, TEF, GAS2
